microRNA set: SLC25A5
Species: Homo sapiens
Database: miEAA, NPInter mature

microRNAs (7):
- hsa-miR-106b-3p
- hsa-miR-10b-3p
- hsa-miR-27b-3p
- hsa-miR-3148
- hsa-miR-361-3p
- hsa-miR-625-3p
- hsa-miR-877-3p
